mitochondrial large ribosomal subunit assembly
Bos taurus, Gene Ontology annotations

The aggregation, arrangement and bonding together of a set of components to form a mitochondrial large ribosomal subunit.

Identifier: GO:1902775
Synonyms: mitochondrial large ribosomal subunit formation
Parent terms: is a ribosomal large subunit assembly; part of mitochondrial ribosome assembly
Aspect: biological process
Evidence codes: IBA biological aspect of ancestor; IEA electronic annotation; ISS sequence or structural similarity

Genes annotated directly (3):
- NSUN4 (NOP2/Sun RNA methyltransferase 4): involved in, IBA
- DHX30 (DExH-box helicase 30): involved in, ISS
- MTG1 (mitochondrial ribosome associated GTPase 1): involved in, IBA

Genes annotated directly: involved in, IEA (9):
GTPBP10 FASTKD2 TUFM MTG2 MALSU1 A0AAA9TSS4 MTERF4 MRM2 NDUFAB1
